Organism: Homo sapiens
Source: Probes & Drugs

Targets (14):
- BLK (BLK proto-oncogene, Src family tyrosine kinase): covalent; biochemical pActivity 4.61
- BMX (BMX non-receptor tyrosine kinase): inhibitor; covalent; biochemical pActivity 6.24
- BTK (Bruton tyrosine kinase): inhibitor; covalent; biochemical pActivity 5.22
- EGFR (epidermal growth factor receptor): covalent
- ERBB2 (erb-b2 receptor tyrosine kinase 2): covalent
- ERBB4 (erb-b2 receptor tyrosine kinase 4): covalent; biochemical pActivity 4.6; cellular pActivity 4.6
- ITK (IL2 inducible T cell kinase): inhibitor; covalent; biochemical pActivity 6.32
- JAK1 (Janus kinase 1): inhibitor; covalent; biochemical pActivity 5.79
- JAK2 (Janus kinase 2): covalent
- JAK3 (Janus kinase 3): inhibitor; covalent; biochemical pActivity 7.17; cellular pActivity 8.5; drug target
- MAP2K7 (mitogen-activated protein kinase kinase 7): covalent
- TEC (tec protein tyrosine kinase): inhibitor; biochemical pActivity 6.23
- TXK (TXK tyrosine kinase): inhibitor; biochemical pActivity 6.8
- TYK2 (tyrosine kinase 2): covalent

Compound: ritlecitinib
